GO term: delta-catenin binding
Species: Bos taurus
Database: Gene Ontology annotations
Description: Binding to the delta subunit of the catenin complex.
Identifier: GO:0070097
Parent terms: is a protein binding
Aspect: molecular function
Evidence codes: IEA electronic annotation

Genes annotated directly: enables, IEA (7):
CCDC85B, CDH26, DACT1, DACT3, PLPP3, PTPRJ, PTPRT
